Gene list: C32
Species: Homo sapiens
Database: Harmonizome dataset COSMIC Cell Line Gene Mutation Profiles
Set type: cell line
Association: gene-cell line associations by mutation of gene in cell line
Measurement: gene mutation by data aggregation

Genes (419):
ABCG8, ABHD8, ABL1, ABRA, ACSF3, ACTC1, ACTRT2, ADAD1, ADAM22, ADAMTS12, ADCY1, ADCY5, ADGRL2, ADGRV1, AFF2, AK9, AKAP6, AKR1C3, ALKBH7, ALS2CL, ANKRD12, ANKRD36, ANKS1B, AOX1, APOL2,
ARHGAP30, ARHGEF17, ARID1B, ARID5A, ARID5B, ARVCF, ATG16L1, ATP2B3, ATPSCKMT, AUTS2, AXIN1, BFSP1, BLTP1, BRAF, BRSK2, CACNB2, CANT1, CAPN15, CARD10, CCDC116, CCDC138, CCHCR1, CD1B, CD22, CD5,
CDKN2A, CEACAM1, CELA1, CEP128, CHEK2, CHMP2A, CHODL, CHRM2, CLEC4F, CNGA1, CNKSR1, CNNM4, CNOT9, CNTNAP2, COG5, COL2A1, COL5A3, CPB1, CPNE3, CRTC1, CRYBG1, CRYBG2, CSMD2, CSTF1, CUL9,
CYP21A2, CYP2C19, CYP4F2, D2HGDH, DARS2, DCLK1, DCT, DEFB113, DGAT2L6, DGCR2, DGKZ, DIDO1, DLG5, DMAP1, DNAH2, DNAJC13, DOCK1, DPP3, DPP7, DST, DTNA, DUSP4, EBF3, EFCAB5, EFTUD2,
EGR1, EHBP1, ENPEP, EXD2, FAM171B, FAM182B, FANCA, FBXW10B, FBXW12, FCRL5, FGB, FILIP1, FLG2, FMN2, FOSL1, FOXO6, FRMPD2, FYB1, GAB4, GABRE, GABRQ, GAN, GANC, GAPVD1, GARIN3,
GCKR, GCLC, GGA2, GGCX, GLDN, GMPR, GOLGB1, GP9, GPLD1, GPN1, GPRC6A, GSDMA, GUCY1B1, GUCY2C, HAT1, HCAR3, HDAC9, HECTD1, HIVEP2, HPD, HSPA4, IFRD2, IFT57, IL27, IQGAP2,
ITSN1, KAT2A, KAT7, KCNAB3, KCNE2, KCNIP1, KCNQ5, KDM3B, KIAA0408, KIAA1671, KIF15, KIRREL3, KLKB1, KLRG2, KMT2A, KNTC1, KPNA3, KRT38, KRT73, LAMA1, LAMA5, LCP1, LGMN, LHX1, LIPJ,
LMBR1, LMO7, LPCAT3, LRFN3, LRP4, LRRC46, LSR, LY75, LYNX1, MAGEC2, MAPK4, MBD3, MBD6, MCAM, MCMDC2, MECP2, MEGF11, MEGF8, MGAT5B, MIB1, MRPL18, MRPL52, MRRFP1, MTMR12, MTOR,
MTRR, MUC12, MUC16, MUC4, MUCL3, MYH15, MYH6, MYH7, MYL12A, MYO15A, MYO18B, MYO5B, MYT1L, NAV2, NBEA, NBPF14, NCAM1, NCAPG2, NDST3, NEIL3, NFKBIZ, NLRC4, NLRP1, NOD2, NOL4,
NOP2, NOTCH2NLA, NPHP1, NRAP, NUMA1, NUP214, NUP62CL, OCRL, ODAD2, OIT3, OR10G6, OR11L1, OR1I1, OR4A16, OR4D5, OR4Q3, OR52N4, OR5T2, OR9A4, OR9G1, PAK5, PCDH18, PCDH7, PCDHA5, PCDHB14,
PCDHGB4, PDE1C, PDE4A, PDGFA, PDGFRB, PDIA4, PDP2, PER3, PGAM4, PGS1, PHC3, PIK3CB, PKHD1, PKHD1L1, PLAAT3, PLCB1, PLCE1, PLK2, PLXNA1, POFUT2, POLR1B, POLR2A, POU4F2, PPFIBP1, PPIP5K2,
PPM1D, PPP2R5B, PRAMEF12, PRDM1, PRKCB, PRM1, PRR14, PRRC2A, PRSS45P, PRSS53, PRX, PSG1, PSG3, PSIP1, PTCH2, PTPRK, RACGAP1, RAD54L2, RAPGEF1, RASGRP3, RBMXL3, REC8, RECQL, RHPN2, RIMS1,
RIMS2, RIN2, ROBO1, ROBO4, ROPN1L, ROS1, RP1, RPAP2, SAGE1, SAMD15, SAMSN1, SBK2, SBNO2, SCAF8, SCAP, SCN3A, SDK1, SEC31A, SELENON, SERPING1, SGSM1, SH2D3C, SHANK2, SLC16A9, SLC17A8,
SLC24A3, SLC27A3, SLC2A12, SLC2A14, SLC4A7, SLITRK2, SLITRK3, SLX4, SNTG2, SNX32, SORBS2, SORBS3, SPATA31D1, SPATA31D4, SPIRE2, SPTA1, SPTAN1, SPTBN2, SRI, STAC2, STARD4, STARD9, STIM2, STK31, SUSD2,
SV2A, SYNE1, SYT10, SYT14, TANGO6, TARBP1, TAS1R2, TASOR, TBC1D10A, TBL1XR1, TBP, TGFBR3, THAP12, TIAM2, TIE1, TKTL2, TLL1, TLR10, TM4SF1, TMEM119, TMEM131L, TMEM145, TMEM182, TMEM82, TNFRSF17,
TOM1, TPK1, TPRN, TRAPPC8, TRIM41, TRIOBP, TRIP12, TRPA1, TTC29, TTN, TYK2, UGT2B10, ULK2, UNC80, USF3, USP21, UTRN, VARS2, VWA3A, WHAMM, WIPI1, WIPI2, XPOT, XPR1, ZFHX4,
ZFR, ZMYM1, ZNF142, ZNF208, ZNF329, ZNF415, ZNF419, ZNF460, ZNF510, ZNF551, ZNF557, ZNF623, ZNF646, ZNF729, ZNF778, ZNF789, ZNF846, ZNG1A, ZSWIM8
